Disease: congenital intrinsic factor deficiency
Species: Homo sapiens
Database: Alliance of Genome Resources disease annotations
Description: A vitamin B12 deficiency that is characterized by megaloblastic anemia due to the absence of gastric intrinsic factor which results in abnormal vitamin B12 absorption.
Identifier: DOID:0050734
Synonyms: congenital pernicious anemia, due to defect of intrinsic factor; hereditary intrinsic factor deficiency; IFD; intrinsic factor deficiency
Parent terms: is a vitamin B12 deficiency; is a physical disorder; is a pernicious anemia
Evidence codes: IAGP association of genotype and phenotype

Associated genes (1):
- CBLIF (cobalamin binding intrinsic factor): implicated, IAGP PMID:14695536; IAGP
